siRNA binding
Drosophila melanogaster, Gene Ontology annotations

Binding to a small interfering RNA, a 21-23 nucleotide RNA that is processed from double stranded RNA (dsRNA) by an RNAse enzyme.

Identifier: GO:0035197
Synonyms: small interfering RNA binding
Parent terms: is a regulatory RNA binding
Aspect: molecular function
Evidence codes: IBA biological aspect of ancestor; IDA direct assay

Genes annotated directly (8):
- CG12493 (uncharacterized protein): enables, IDA PMID:21300896
- DIP1 (DISCO Interacting Protein 1): enables, IBA
- loqs (loquacious): enables, IDA PMID:29040648; IBA
- r2d2 (r2d2): enables, IDA PMID:15550672; IDA PMID:17662944; IBA
- Dcr-2 (Dicer-2): enables, IDA PMID:15066284; IDA PMID:15550672; IDA PMID:17662944; IDA PMID:21300896; 1 more
- AGO2 (Argonaute 2): enables, IDA PMID:14615801; IDA PMID:16271385; IDA PMID:17662944; IDA PMID:18463636; 1 more
- CG10038 (uncharacterized protein): contributes to, IBA
- blanks (blanks): enables, IDA PMID:21300896; IBA

Complexes and other annotated entities (1):
- siRNA RISC-loading complex, R2D2 variant: enables, IDA PMID:20639883
